Organism: Homo sapiens
Source: DisGeNET, curated associations
Class: Injury or Poisoning

Associated genes (101):
- ATP5F1B (ATP synthase F1 subunit beta): score 0.50; CTD; 1 papers
- B2M (beta-2-microglobulin): score 0.50; CTD; 3 papers
- BAX (BCL2 associated X, apoptosis regulator): score 0.50; CTD; 1 papers
- CLU (clusterin): score 0.50; CTD; 6 papers
- NQO1 (NAD(P)H quinone dehydrogenase 1): score 0.50; CTD; 1 papers
- HBEGF (heparin binding EGF like growth factor): score 0.50; CTD; 1 papers
- EGFR (epidermal growth factor receptor): score 0.50; CTD; 1 papers
- GFER (growth factor, augmenter of liver regeneration): score 0.50; CTD; 1 papers
- HMOX1 (heme oxygenase 1): score 0.50; CTD; 1 papers
- HP (haptoglobin): score 0.50; CTD; 1 papers
- LCN2 (lipocalin 2): score 0.50; CTD; 5 papers
- MPO (myeloperoxidase): score 0.50; CTD; 1 papers
- NFE2L2 (NFE2 like bZIP transcription factor 2): score 0.50; CTD; 1 papers
- NOS3 (nitric oxide synthase 3): score 0.50; CTD; 1 papers
- NPPA (natriuretic peptide A): score 0.50; CTD; 3 papers
- PPARG (peroxisome proliferator activated receptor gamma): score 0.50; CTD; 3 papers
- TLR4 (toll like receptor 4): score 0.50; CTD; 1 papers
- SIRT1 (sirtuin 1): score 0.50; CTD; 1 papers
- HAVCR1 (hepatitis A virus cellular receptor 1): score 0.50; CTD; 10 papers
- C3 (complement C3): score 0.40; CTD; 1 papers
- SLC22A12 (solute carrier family 22 member 12): score 0.40; CTD; 1 papers
- A2M (alpha-2-macroglobulin): score 0.30; CTD; 1 papers
- AFM (afamin): score 0.30; CTD; 1 papers
- AHSG (alpha 2-HS glycoprotein): score 0.30; CTD; 1 papers
- ALB (albumin): score 0.30; CTD; 4 papers
- AMBP (alpha-1-microglobulin/bikunin precursor): score 0.30; CTD; 2 papers
- AVP (arginine vasopressin): score 0.30; CTD; 1 papers
- BDKRB2 (bradykinin receptor B2): score 0.30; CTD; 1 papers
- CD44 (CD44 molecule (IN blood group)): score 0.30; CTD; 1 papers
- CCR5 (C-C motif chemokine receptor 5): score 0.30; CTD; 1 papers
- CP (ceruloplasmin): score 0.30; CTD; 1 papers
- CST3 (cystatin C): score 0.30; CTD; 2 papers
- CYP2C19 (cytochrome P450 family 2 subfamily C member 19): score 0.30; CTD; 1 papers
- CYP2C9 (cytochrome P450 family 2 subfamily C member 9): score 0.30; CTD; 1 papers
- CYP2D6 (cytochrome P450 family 2 subfamily D member 6 (gene/pseudogene)): score 0.30; CTD; 1 papers
- EDN1 (endothelin 1): score 0.30; CTD; 1 papers
- EPHX2 (epoxide hydrolase 2): score 0.30; CTD; 1 papers
- EPO (erythropoietin): score 0.30; CTD; 2 papers
- G6PD (glucose-6-phosphate dehydrogenase): score 0.30; CTD; 3 papers
- GAS6 (growth arrest specific 6): score 0.30; CTD; 1 papers
- GC (GC vitamin D binding protein): score 0.30; CTD; 1 papers
- GSK3B (glycogen synthase kinase 3 beta): score 0.30; CTD; 1 papers
- GSTA1 (glutathione S-transferase alpha 1): score 0.30; CTD; 1 papers
- GSTM2 (glutathione S-transferase mu 2): score 0.30; CTD; 1 papers
- GSTP1 (glutathione S-transferase pi 1): score 0.30; CTD; 1 papers
- HBG2 (hemoglobin subunit gamma 2): score 0.30; CTD; 2 papers
- HEXB (hexosaminidase subunit beta): score 0.30; CTD; 1 papers
- HPX (hemopexin): score 0.30; CTD; 1 papers
- HSPA1A (heat shock protein family A (Hsp70) member 1A): score 0.30; CTD; 2 papers
- IFNA2 (interferon alpha 2): score 0.30; CTD; 1 papers
- IGF1 (insulin like growth factor 1): score 0.30; CTD; 1 papers
- IGFBP1 (insulin like growth factor binding protein 1): score 0.30; CTD; 1 papers
- IL6 (interleukin 6): score 0.30; CTD; 1 papers
- IL10 (interleukin 10): score 0.30; CTD; 1 papers
- INS (insulin): score 0.30; CTD; 1 papers
- KLK1 (kallikrein 1): score 0.30; CTD; 1 papers
- KNG1 (kininogen 1): score 0.30; CTD; 2 papers
- LRP2 (LDL receptor related protein 2): score 0.30; CTD; 1 papers
- MTHFR (methylenetetrahydrofolate reductase): score 0.30; CTD; 1 papers
- NFKB1 (nuclear factor kappa B subunit 1): score 0.30; CTD; 1 papers
- NOS2 (nitric oxide synthase 2): score 0.30; CTD; 1 papers
- ORM1 (orosomucoid 1): score 0.30; CTD; 1 papers
- SERPINA1 (serpin family A member 1): score 0.30; CTD; 1 papers
- PLG (plasminogen): score 0.30; CTD; 1 papers
- POMC (proopiomelanocortin): score 0.30; CTD; 1 papers
- SLC11A1 (solute carrier family 11 member 1): score 0.30; CTD; 1 papers
- SOD1 (superoxide dismutase 1): score 0.30; CTD; 1 papers
- SPP1 (secreted phosphoprotein 1): score 0.30; CTD; 2 papers
- TF (transferrin): score 0.30; CTD; 1 papers
- TFF3 (trefoil factor 3): score 0.30; CTD; 1 papers
- TGFB1 (transforming growth factor beta 1): score 0.30; CTD; 1 papers
- TLR2 (toll like receptor 2): score 0.30; CTD; 1 papers
- TNF (tumor necrosis factor): score 0.30; CTD; 3 papers
- TP53 (tumor protein p53): score 0.30; CTD; 1 papers
- TTR (transthyretin): score 0.30; CTD; 1 papers
- VEGFA (vascular endothelial growth factor A): score 0.30; CTD; 2 papers
- RAPGEF3 (Rap guanine nucleotide exchange factor 3): score 0.30; CTD; 1 papers
- GPNMB (glycoprotein nmb): score 0.30; CTD; 1 papers
- FSTL1 (follistatin like 1): score 0.30; CTD; 1 papers
- IL20 (interleukin 20): score 0.30; CTD; 1 papers
- TNFRSF12A (TNF receptor superfamily member 12A): score 0.30; CTD; 1 papers
- UGT1A9 (UDP glucuronosyltransferase family 1 member A9): score 0.30; CTD; 1 papers
- UGT1A1 (UDP glucuronosyltransferase family 1 member A1): score 0.30; CTD; 1 papers
- AMN (amnion associated transmembrane protein): score 0.30; CTD; 1 papers
- SLC22A24 (solute carrier family 22 member 24): score 0.30; CTD; 2 papers
- UOX (urate oxidase (pseudogene)): score 0.30; CTD; 1 papers
- MIRLET7I (microRNA let-7i): score 0.30; CTD; 1 papers
- MIR10A (microRNA 10a): score 0.30; CTD; 1 papers
- MIR122 (microRNA 122): score 0.30; CTD; 1 papers
- MIR140 (microRNA 140): score 0.30; CTD; 1 papers
- MIR143 (microRNA 143): score 0.30; CTD; 1 papers
- MIR148A (microRNA 148a): score 0.30; CTD; 1 papers
- MIR192 (microRNA 192): score 0.30; CTD; 1 papers
- MIR215 (microRNA 215): score 0.30; CTD; 1 papers
- MIR23A (microRNA 23a): score 0.30; CTD; 1 papers
- MIR25 (microRNA 25): score 0.30; CTD; 1 papers
- MIR30A (microRNA 30a): score 0.30; CTD; 1 papers
- MIR30D (microRNA 30d): score 0.30; CTD; 1 papers
- MIR99A (microRNA 99a): score 0.30; CTD; 1 papers
- MIR146B (microRNA 146b): score 0.30; CTD; 1 papers
- OCLN (occludin): score 0.30; CTD; 1 papers

Disease: Acute kidney injury
UMLS: C2609414
